Cestode
Homo sapiens, Enrichr library Jensen TISSUES

Set type: genes or proteins expressed in a tissue or cell type
Resource: http://tissues.jensenlab.org/

Genes (29):
- 18S
- 28S
- ARHGAP36 (Rho GTPase activating protein 36)
- EGFLAM (EGF like, fibronectin type III and laminin G domains)
- EPGN (epithelial mitogen)
- ITFG1 (integrin alpha FG-GAP repeat containing 1)
- LSR (lipolysis stimulated lipoprotein receptor)
- MORN2 (MORN repeat containing 2)
- MT-ATP6 (mitochondrially encoded ATP synthase 6)
- MT-ATP8 (mitochondrially encoded ATP synthase 8)
- MT-CO1 (mitochondrially encoded cytochrome c oxidase I)
- MT-CYB (mitochondrially encoded cytochrome b)
- MT-ND1 (mitochondrially encoded NADH dehydrogenase 1)
- MT-ND3 (mitochondrially encoded NADH dehydrogenase 3)
- MT-ND4L (mitochondrially encoded NADH 4L dehydrogenase)
- MT-ND5 (mitochondrially encoded NADH dehydrogenase 5)
- MT-TA (mitochondrially encoded tRNA alanine)
- MT-TC (mitochondrially encoded tRNA cysteine)
- MT-TG (mitochondrially encoded tRNA glycine)
- MT-TL1 (mitochondrially encoded tRNA leucine 1 (UUA/G))
- MT-TL2 (mitochondrially encoded tRNA leucine 2 (CUN))
- MT-TN (mitochondrially encoded tRNA asparagine)
- MT-TR (mitochondrially encoded tRNA arginine)
- MT-TS1 (mitochondrially encoded tRNA serine 1 (UCN))
- MT-TS2 (mitochondrially encoded tRNA serine 2 (AGU/C))
- MT-TT (mitochondrially encoded tRNA threonine)
- MT-TW (mitochondrially encoded tRNA tryptophan)
- MT-TY (mitochondrially encoded tRNA tyrosine)
- PARVA (parvin alpha)
